# CASC4

Organism: Homo sapiens
Source: miEAA, NPInter mature

microRNAs (74):
hsa-miR-1468-5p, hsa-miR-520a-3p, hsa-miR-568, hsa-miR-940, hsa-miR-31-3p, hsa-miR-3065-3p, hsa-miR-15b-3p, hsa-miR-424-3p, hsa-miR-125a-3p, hsa-miR-767-3p, hsa-miR-1183, hsa-miR-15a-3p, hsa-miR-195-3p, hsa-miR-449c-3p, hsa-miR-302d-3p, hsa-miR-151a-3p, hsa-miR-3173-3p, hsa-miR-148b-3p, hsa-miR-520e-3p, hsa-miR-520b-3p, hsa-miR-410-3p, hsa-miR-1322, hsa-miR-1286, hsa-miR-16-1-3p, hsa-miR-518a-3p,
hsa-miR-140-3p, hsa-miR-16-2-3p, hsa-miR-323a-3p, hsa-miR-297, hsa-miR-1260b, hsa-miR-611, hsa-miR-346, hsa-miR-765, hsa-miR-4268, hsa-miR-1226-3p, hsa-miR-3163, hsa-miR-649, hsa-miR-9-3p, hsa-miR-328-3p, hsa-miR-520c-3p, hsa-miR-486-3p, hsa-miR-3201, hsa-miR-1911-3p, hsa-miR-875-3p, hsa-miR-3182, hsa-miR-3190-5p, hsa-miR-409-3p, hsa-miR-199b-3p, hsa-miR-3144-3p, hsa-miR-1272,
hsa-miR-520d-3p, hsa-miR-501-3p, hsa-miR-197-3p, hsa-miR-3133, hsa-miR-632, hsa-miR-1244, hsa-miR-654-3p, hsa-miR-187-3p, hsa-miR-190b-5p, hsa-miR-3137, hsa-miR-4288, hsa-miR-3131, hsa-miR-3129-5p, hsa-miR-190a-5p, hsa-miR-4273, hsa-miR-497-3p, hsa-miR-3171, hsa-miR-527, hsa-miR-492, hsa-miR-199a-3p, hsa-miR-20b-3p, hsa-miR-1291, hsa-miR-567, hsa-miR-324-3p
